Organism: Homo sapiens
Source: DisGeNET, all sources
Class: Disease or Syndrome

Score 0.3 or more (2):
- TNXB (tenascin XB)
- SOX17 (SRY-box transcription factor 17)

Score 0.1 to 0.3 (2):
ACE, VUR

Score below 0.1, mostly text-mined (43):
- PAX2 (paired box 2)
- ROBO2 (roundabout guidance receptor 2)
- TGFB1 (transforming growth factor beta 1)
- AGTR1 (angiotensin II receptor type 1)
- UPK3A (uroplakin 3A)
- AGT (angiotensinogen)
- AMBP (alpha-1-microglobulin/bikunin precursor)
- VEGFA (vascular endothelial growth factor A)
- ATM (ATM serine/threonine kinase)
- GNB3 (G protein subunit beta 3)
- REN (renin)
- CCL2 (C-C motif chemokine ligand 2)
- SLC33A1 (solute carrier family 33 member 1)
- PGR-AS1 (PGR antisense RNA 1)
- AGTR2 (angiotensin II receptor type 2)
- ANGPT2 (angiopoietin 2)
- VPS51 (VPS51 subunit of GARP complex)
- CD34 (CD34 molecule)
- COL4A1 (collagen type IV alpha 1 chain)
- CRP (C-reactive protein)
- EGF (epidermal growth factor)
- EMP1 (epithelial membrane protein 1)
- EYA1 (EYA transcriptional coactivator and phosphatase 1)
- GFRA1 (GDNF family receptor alpha 1)
- GJA1 (gap junction protein alpha 1)
- CXCL8 (C-X-C motif chemokine ligand 8)
- KLK1 (kallikrein 1)
- LCN2 (lipocalin 2)
- PTX3 (pentraxin 3)
- RET (ret proto-oncogene)
- SLC3A1 (solute carrier family 3 member 1)
- SNRNP70 (small nuclear ribonucleoprotein U1 subunit 70)
- TLR2 (toll like receptor 2)
- VIP (vasoactive intestinal peptide)
- HBHR (alpha-thalassemia/mental retardation syndrome, type 1)
- SLIT2 (slit guidance ligand 2)
- UPK1A (uroplakin 1A)
- GREM1 (gremlin 1, DAN family BMP antagonist)
- IL17B (interleukin 17B)
- IL19 (interleukin 19)
- IL20 (interleukin 20)
- ACE2 (angiotensin converting enzyme 2)
- OR2AG1 (olfactory receptor family 2 subfamily AG member 1)

Disease: Vesicoureteral Reflux 1
UMLS: C4551858
